SLC17A9 (Homo sapiens): relations recorded in MSigDB transcription factor motif sets

SLC17A9 has its expression controlled by ETS2; MAX; MYC; SP1.